Gene set: MP:0005216 abnormal pancreatic alpha cell morphology
Species: Mus musculus
Database: Enrichr library MGI Mammalian Phenotype 2017
Set type: genes associated with a phenotype

Genes (14):
- Dnajb9 (DnaJ heat shock protein family (Hsp40) member B9)
- Eif2ak3 (eukaryotic translation initiation factor 2 alpha kinase 3)
- Gcg (glucagon)
- Gcgr (glucagon receptor)
- Gdf11 (growth differentiation factor 11)
- Hadh (hydroxyacyl-Coenzyme A dehydrogenase)
- Il6 (interleukin 6)
- INS
- Pcsk2 (proprotein convertase subtilisin/kexin type 2)
- Pdx1 (pancreatic and duodenal homeobox 1)
- Ripply3 (ripply transcriptional repressor 3)
- Slc2a2 (solute carrier family 2 (facilitated glucose transporter), member 2)
- Sox9 (SRY (sex determining region Y)-box 9)
- Tle3 (transducin-like enhancer of split 3)
